# carbon catabolite activation of transcription (GO:0045991)

Organism: Saccharomyces cerevisiae
Source: YeastEnrichr library GO Biological Process 2018
Set type: genes annotated to a Gene Ontology biological process

Genes (13):
HAP4 HAP1 USV1 GAL1 SSN8 HAP5 HAP2 SWI1 SNF5 SRB8 RAS2 SWI3 HAP3
